# neurotransmitter receptor localization to postsynaptic specialization membrane

Organism: Sus scrofa
Source: Gene Ontology annotations
Aspect: biological process
Evidence codes: IBA biological aspect of ancestor; IEA electronic annotation

A process in which a neurotransmitter is transported to, or maintained in, a location within the membrane adjacent to a postsynaptic specialization (e.g. postsynaptic density).

Genes annotated directly (2):
- NETO1 (neuropilin and tolloid like 1): involved in, IBA; IEA
- NETO2 (neuropilin and tolloid like 2): involved in, IBA

Genes annotated directly: involved in, IEA (10):
- LGI1 (leucine rich glioma inactivated 1)
- C1QL2 (complement C1q like 2)
- ERBB4 (erb-b2 receptor tyrosine kinase 4)
- CACNG2 (calcium voltage-gated channel auxiliary subunit gamma 2)
- C1QL3 (complement C1q like 3)
- LHFPL4 (LHFPL tetraspan subfamily member 4)
- NRXN3 (neurexin 3)
- DLG2 (discs large MAGUK scaffold protein 2)
- CACNG7 (calcium voltage-gated channel auxiliary subunit gamma 7)
- ERBB2 (erb-b2 receptor tyrosine kinase 2)

Identifier: GO:0099645
Synonyms: neurotransmitter receptor localisation in postsynaptic specialization membrane
Parent terms: is a protein-containing complex localization; is a receptor localization to synapse; is a regulation of postsynaptic membrane neurotransmitter receptor levels; is a protein localization to postsynaptic specialization membrane
